Set: Dental Enamel Hypoplasia
Species: Homo sapiens
Database: Enrichr library GeDiPNet 2023
Set type: genes associated with a disease
Resource: http://gedipnet.bicnirrh.res.in/

Genes (60):
ACP4 AIRE ALDH3A2 AMBN AMELX ATR CLDN1 COG6 COL17A1 COL7A1 CREBBP CYP27B1 CYP2R1 DDX59 DNAJC21 EP300 ERCC2 ERCC3 ERCC4 FGF10 FGFR2 FGFR3 FLNB GALNT3 GJA1
GNAS GRHL2 GTF2E2 GTF2H5 HLA-DQA1 HLA-DQB1 IFT122 ITGA6 ITGB4 ITGB6 KCNJ2 KRT14 LAMA3 LAMB3 LAMC2 LONP1 MMP1 MPLKIP NECTIN4 NF1 NUP133 OCRL ODAPH OFD1 PCNT
PEX1 PEX26 PLEC PORCN PTDSS1 RNF113A ROGDI RUNX2 STX16 VDR
